Organism: Homo sapiens
Source: miEAA, miRTarBase mature

microRNAs (43):
- hsa-miR-129-5p
- hsa-miR-1827
- hsa-miR-1910-3p
- hsa-miR-199a-5p
- hsa-miR-199b-5p
- hsa-miR-19a-3p
- hsa-miR-19b-3p
- hsa-miR-298
- hsa-miR-3160-3p
- hsa-miR-3190-5p
- hsa-miR-3612
- hsa-miR-3613-3p
- hsa-miR-3675-3p
- hsa-miR-3680-3p
- hsa-miR-3926
- hsa-miR-423-3p
- hsa-miR-4434
- hsa-miR-4487
- hsa-miR-450b-5p
- hsa-miR-4516
- hsa-miR-4531
- hsa-miR-455-3p
- hsa-miR-4666b
- hsa-miR-4676-5p
- hsa-miR-4684-5p
- hsa-miR-4695-5p
- hsa-miR-495-5p
- hsa-miR-5011-3p
- hsa-miR-507
- hsa-miR-539-5p
- hsa-miR-548s
- hsa-miR-557
- hsa-miR-558
- hsa-miR-5703
- hsa-miR-575
- hsa-miR-6499-3p
- hsa-miR-650
- hsa-miR-6511a-5p
- hsa-miR-6516-5p
- hsa-miR-665
- hsa-miR-6771-3p
- hsa-miR-6840-3p
- hsa-miR-6849-3p

microRNA set: PTCD2
